Organism: Homo sapiens
Source: ChEA3, ENCODE ChIP-seq library
Content: genes bound by the factor in one ENCODE ChIP-seq experiment

Putative targets (1836):
LAMTOR3, TMEM14C, RABGAP1L, DDX24, MOGS, SLC30A6, HNRNPM, ALG5, HARS2, WDR31, MRPS7, PPP1R21, TMEM219, TRMT2A, PTPN4, RAB40C, SAAL1, GPALPP1, STX16, SRP19, ATP5F1E, CAPN1, LYAR, ERCC6, MIR155,
PIGL, TMEM35B, TOMM70, NXF1, SEPTIN6, TRIAP1, ZNF337, SAT1, CHCHD3, ZNF227, ZNF350, IPO4, SKP1, RAB14, PPIL6, THSD1P1, MTMR14, SSNA1, CAMK4, SNX14, FAS, TMEM186, RNF181, CDK12, RSL1D1,
CANT1, NOP10, MIR4322, VCAM1, ZSCAN32, OGFOD2, TTC1, OFD1, ZNF331, XAB2, TRAFD1, IL2RB, B2M, DDX47, ATR, CCAR2, UTP25, AGPAT4, SNX3, SRF, MON1B, CXCL10, LIAS, TIGD7, SNHG20,
TIAL1, UBE2B, RPF1, ALKBH8, DCAF12, ZNF689, IKBIP, MRPS12, RPPH1, IFI6, PAFAH1B3, PRPF18, SYS1-DBNDD2, LRR1, RBM45, ZNF586, NEU1, DDA1, ING4, PUF60, TOMM7, FADS2, CETN3, CENPK, MAPK14,
PRPSAP1, ZC3H15, SDHAF1, BBS1, ZDHHC6, ZC3HAV1, ATP6V1H, RPS16, ZRANB2, MTERF4, EMC9, IL4I1, PPP2R1A, EXOC4, EIF2D, SEC14L1, AQR, PNKP, KIR3DX1, ZFYVE27, RPL23A, DCAF17, JMJD8, MIR3191, CSKMT,
EIF3E, MRPL24, TRAPPC2, LRRC58, PIGM, PSMB6, SELENOK, TNFRSF17, ANKZF1, ZBBX, POLDIP3, GLCCI1, RELB, IPO13, SEC22B, GRWD1, CNOT9, SPRYD7, RPL4, BCKDK, ISG20, COX7C, PELO, INTS1, BMS1P4,
CYB5R4, COPG1, KPNA1, NDUFB10, ZNF155, ATP5MK, TMEM143, RBM33, NOP14, BUB3, METTL23, EPRS1, NOM1, WBP11, TGIF2, RBM34, CENPQ, POLR3C, DIDO1, STAT2, AIP, SLC38A12, PDXK, GNPAT, POLR2J3,
NUP54, VTI1A, ARFIP2, GSTM4, HACL1, ZNF277, BTN2A2, TMEM198B, AHCYL1, CALR3, KCTD20, PPP1R15A, BRMS1, NDUFAF3, TNFSF9, SASH3, H2AC20, TMEM140, METTL21A, DRAM1, AAMP, TMCO6, KCTD5, ELOVL6, PPP5C,
KPNA5, EIF3D, PPA1, CDK10, DFFA, SAR1B, FAM185A, NEIL2, DENR, THUMPD3, RPL13A, RABGGTA, CCDC142, RPS2, EEF1B2, CLEC2D, COPS2, MZB1, LSR, VPS25, CMC1, DHODH, GUSB, PLPP1, KHK,
POLH, NDUFB6, SLC20A1, GTPBP4, ZNF382, NSRP1, RIGI, MIR3945, STAP1, COG7, RSPH3, DNM1L, RPLP0, TSFM, SNW1, OGT, INO80D, TATDN3, RIDA, MCL1, TMTC3, EFHC1, EARS2, COPS5, LAX1,
LYSMD1, TUBGCP5, RFX5, ZNF793, ZNF582, HNRNPUL1, DEPDC4, RPL13, SUPT5H, TMEM102, PTDSS2, RFT1, BUB1B, PLPBP, COQ5, SPECC1L, PSMD4, YKT6, GSTO2, MAN1A1, NHERF1, ADK, TMEM126A, C3, VPS18,
TNFRSF21, TGFB1, LINC00235, SRR, SNRNP40, TFG, NRDC, ANP32B, ZRSR2, TMA7, KBTBD6, RPL5, SEPSECS, BANK1, SPHK2, EIF1AD, OLA1, MMUT, TSHZ1, PRDX3, COQ4, STYXL1, MRPL20, MPV17, NIP7,
MRPS31, CDS2, TNPO2, EIF4A1, SMC5, MRPS15, UBOX5, XRN1, WDFY2, RPL13AP5, MRPL17, IER3, PANK4, MAP1LC3B2, MRFAP1L1, PDE12, MIR639, SLC68A1, ZW10, KIFBP, SEPHS2, CCDC25, PPP1R13L, SNRPB, SSBP1,
ATF7, TMED9, GORAB, YIPF2, LRRIQ3, ECHDC2, TADA3, MCCC2, STAG3L4, RSAD1, PPIH, NSUN3, C2CD3, FYTTD1, NAA60, COPE, COQ10B, RNASEK, BSCL2, PPP6C, NUP160, STARD3NL, SERINC5, EXO1, TJAP1,
TXLNA, BUD23, RCE1, FRA10AC1, APEX1, DHRS12, GSDMD, CD48, COX8A, ADAR, CENPL, CYCS, PRMT7, POC1A, TNFRSF13B, ZNF546, WDR83, FARSA, RASSF1, SNHG11, RPS14, FBXW5, ZNF780B, ZFP3, OTUD6B,
CCDC15, PGBD4, SGO1, TARBP1, TDRD7, ATG14, CCDC59, GSTM1, ARMC1, MRPS11, IFIH1, ARPC3, DHX35, CHAC2, HLA-DQA1, ZNF184, KCTD21, ZNF14, SAE1, HARS1, UBE2C, DCTPP1, C1RL, NELFB, DTYMK,
SETDB1, ATP5MF-PTCD1, STAU1, TTC33, ZNF266, GLB1L, MRPS27, RAD1, TRMT1L, CAMLG, MRPS23, HSCB, CDC42, GALE, RGS1, CTDSPL2, AP1G1, FLI1, BORCS8, USP32, TNFAIP3, TMED1, PTCD1, NUDT9, DLST,
ARFIP1, SFXN4, CGGBP1, WDR54, CWF19L1, ITPKC, API5, TUBE1, TAF1A, SLC1A5, LRG1, ESAM, ZBTB4, ARL2, H2AC12, ZNF527, RBM14-RBM4, VASP, OXNAD1, RBM48, NIBAN3, MRPL12, PIGU, MED21, MAVS,
SNHG1, TAMM41, CD46, ZNF180, UIMC1, CFL1P1, NDUFA13, CAHM, TMEM126B, MFAP1, ADCK5, LPCAT3, ELAC1, DDX39A, EXOC5, MAT2A, BAZ2A, ANKRD26, TTC4, E2F5, FAM162A, SERTAD1, WASHC5, ALDH9A1, ANAPC2,
TAF11, SFXN2, CHCHD4, ADGRG5, PILRB, CABLES1, NDUFA1, ZNF526, PHRF1, RDH14, FBXL6, HEATR1, GLMN, HSD17B11, PRPF4, NASP, KANSL2, SMC4, PCNA-AS1, ZNF264, RPL22L1, OGG1, CLN6, TBX6, SENP6,
HDHD2, MCAT, JADE1, RABGGTB, PARP1, ZNF614, MOB3A, CLNS1A, PPP1R12B, PRPF39, MED8, SQLE, UBB, VAMP4, GNA15, MAD2L1, MED23, SNHG12, CCDC57, PEMT, USO1, KBTBD4, SOCS4, CCDC82, RAD18,
EPHB1, NDUFA3, NEMP1, GOLT1A, FAM135A, NFXL1, TMEM170A, TOR1A, IL6ST, IFI30, PMS2, PSMC5, UBE2V1, PRIMPOL, PMM2, CPNE8, PPCS, CUL7, CCDC86, VTRNA2-1, SEC31A, POFUT1, ZNF317, NAT9, RNGTT,
CCDC150, ABCA15P, PSMB4, AFF3, FSCN1, KPNA6, GTF2B, RPAIN, GON4L, ZRANB3, MEAF6, ACAD10, UMPS, AP1AR, AP4M1, HSPA2, TMEM184C, ZNF628, CRELD1, SAR1A, COA4, FBXL13, AP5M1, NUDT22, AURKA,
ZNF408, FAM111A, GATAD1, DUSP22, MED11, AXDND1, PARS2, ANGPTL6, POP7, LAP3, SLC25A4, SNRPD2, FBXO24, JUND, ADSL, TMED7-TICAM2, PPM1K, LUC7L3, DYNC2I1, PTRH2, BATF, SWT1, FANCM, FADD, DDX20,
NFE2L1, TBC1D12, PAK4, H2AJ, MTF2, CIP2A, HYCC1, RPL37A, CEP350, TLR2, ANKRA2, KLHL18, SF3A3, BUD31, TRIM4, RBSN, RC3H2, ATG5, DCTN1, CD320, PRKCD, POLG, PDCD5, SKIC3, ACAD9,
PNRC1, ORC3, SETDB2, SAFB2, PGM2, SECISBP2, SLC20A2, GARS1, MIB2, FBXO9, ATG16L1, GNAI2, ATAD2, XRN2, TMEM39B, CYP51A1, CCDC159, REL-DT, RIF1, RSL24D1, UBE2N, RPL26L1, SSR1, JAK3, RPS29,
HLA-E, CUL2, RPS6KB2, HMG20A, GNB1, ZNF221, CDKN1B, RGS14, ZNF346, COX16, PWP1, TAF1D, PDE4A, VPS28, BCL2L13, ANKRD13C-DT, TBCCD1, ATP6V1D, ZNF696, TSPAN31, PRKRIP1, LINS1, LIMK2, POLR2G, BAX,
ACAA1, ABTB2, MIR320A, ZNF653, CDKN2C, IRAK4, NDUFAF4, RHBDD2, GTF2A1, ZC3HC1, MSRB1, EIF3G, DUSP11, TIMM17A, ALS2, MRPL33, HNRNPH1, TNFRSF1A, PRPF38B, NUDC, SAMM50, UBE2Z, NT5DC1, NF2, ZNF740,
MDH2, CCDC107, TADA1, CPEB3, PHYH, EID1, CIITA, PIM2, PSMD11, CTNS, DGAT1, POLR3D, CDK5RAP1, FPGT, ALG6, RGS16, CHMP1A, H2BC11, NEURL2, MTFR2, ZBTB32, COMMD9, DDIT3, TFB1M, TIPARP,
KDM4C, MAPKBP1, GCC2, EIF4A3, NSMCE1, HERC5, RPS19, RLF, RTN3, POR, MRPL1, RUNX3, DPH1, GALT, APC, PTPN11, FBXW2, SP3, APOO, TRMT6, TUFM, RPS15A, NOL9, KIF15, CTSH,
AARS2, TAF1C, PRORSD1P, SNRPB2, CDC27, ANTXR2, HPS5, TBL1X, CCNK, TPRKB, NOTCH2NLA, SDF4, H2BC10, PFAS, TPR, PABIR1, INTS3, IL4R, TEFM, TARS1, CDK5RAP3, UQCRC1, COPS4, FDPS, CAPRIN1,
METTL5, NUDT19, CYLD, RHOT2, EXOSC4, OSBPL3, YIPF5, DHX34, NDUFA11, TSC22D4, PDXDC1, PSMC6, SLC35A3, ADAM17, BCAS4, CALM1, EMC1, PDS5B, NMT1, GPAT4, PFDN5, ZDHHC24, MAPK6, NOSIP, CUEDC2,
TM7SF3, TMED7, ZSCAN12, RBM47, COXFA4, NDUFB7, ELOF1, UBE2E3, VPS29, TBCA, LAGE3, TIMM10B, ARL2-SNX15, RBM7, SYAP1, KLHDC3, MANBAL, SDAD1, UBXN8, RGL2, APH1A, CWC22, ADAT2, GTF2H1, NUDT13,
XRRA1, KAT7, CSTF3, RABL3, CGAS, VPS33A, VTA1, SNHG15, UROD, SPTLC1, ARPP19, TIPRL, MIR4674, SKP2, MIR3190, CSRNP2, RWDD3, CPOX, AGO3, TECR, SERPINB9P1, MPZL3, TBC1D23, PLRG1, CCNG1,
SSU72, TMEM14A, TMSB10, PABPC1, LRSAM1, DYNLT2, IFT20, WDHD1, TIMM9, DDIT4, MIR4519, SNAPC5, IL15, ST8SIA4, RBM23, THYN1, RPS27, CEP85, CNPY4, TMEM128, MRPL55, PLEK, DDX21, NAPA, KIF5B,
RGL1, RPP40, SRPRA, HIPK1, SCAF11, POLR2J4, NOP56, MIR611, RAP2C, GPX4, EIF2B1, CRYL1, FTCDNL1, RNF113A, SLC3A2, CCDC28A, TIMM8B, SLC35B2, DARS2, SERINC1, TARDBP, HERPUD2, MRPL2, RB1CC1, ACADSB,
NUP85, LETM1, KIAA1143, RCC1, LCK, MESD, NPLOC4, DNAJA3, TIMM13, TBC1D19, UBE2D4, RAF1, COIL, DDX46, SPRYD4, TACO1, NDUFV3, MIMS1, EIF2S2, FAM204A, SESN2, BCS1L, PRKAG1, DOP1A, NDUFAF1,
CAND1, CENPH, MAP1LC3B, ARPC5L, TBK1, PDP2, TRAP1, TMEM222, CCAR1, MTMR9, DNTTIP2, HAGH, TMEM60, ARL6IP1, MIOS, WDR18, BECN1, NOCT, UBLCP1, TMEM167A, SETD5, COMTD1, ITFG2, RPL14, STK11IP,
TSTD1, CCDC167, ZNF576, BCLAF1, RPE, FOXN2, RPSA, RIOK1, ACCS, SLC7A6OS, HNRNPH2, DHX58, MIS18BP1, PSMD6, HNRNPA1L2, FBXW9, CCDC87, NUBPL, MTIF2, E4F1, ZNF17, BRIX1, NSUN6, CEP63, COA7,
ABCD4, B4GALT1, UBA2, USP36, RPS3, IPO7, NOP53, MRPL44, CLPB, ELP1, SARAF, KIF9, ZNF335, MTMR2, NDUFS3, B3GALT4, AKAP9, PRELID3B, KRTCAP2, KPNA2, KDM5C, H2AZ1, UBE2W, IKZF5, LAMTOR5,
CCT8, ERAP1, AFG3L2, BFAR, ADPRS, TAOK3, MBD4, CD28, VPS50, BYSL, KCNV1, SLC38A2, TRAM1, CPSF1, JMJD4, CLEC17A, FAM110A, MIR4449, ZNF33B, THUMPD1, MED20, CCDC191, ESS2, ZBTB49, SDF2,
DDOST, FBXO34, ZSWIM1, ZNF829, PKN3, NELFA, CD68, ZNF235, PSMG3-AS1, AGL, ATP5F1D, TRIP4, DPAGT1, EXOSC3, ABRAXAS2, P2RY10, NEK9, NCOA5, BRMS1L, PIM3, IRF2, ATP5MF, EIF6, BPGM, RBM18,
FGD2, RANBP3, NAGK, GOT2, NUDT21, DNAJB1, ZNF438, MAGOH, YIPF3, MASTL, WDR19, PPP1R8, DUSP5, ELMOD3, ABITRAM, RSRC2, RPL36AL, SLC37A4, CTC1, EIF3M, ZNF234, CD70, ERCC5, RETSAT, FANCC,
PTCD3, WDR33, UQCRQ, INTS13, AGK, DTWD2, ERLIN2, APBB1IP, L3MBTL4, LYRM4, KAT8, MICOS10, RTCA, CSTF2T, H2BC7, ZFC3H1, HNRNPA3, ANKRD13C, GCSAM, CRTC2, ZBED2, PDCD2, DUS2, PIGY, MRPS10,
ABHD12, RPS8, UBXN4, ZBTB26, DCAF11, SNAPC3, SAC3D1, BRF2, ZNF780A, PEX12, NOC3L, TTI1, AKR1B15, DDX19A, CCDC121, TSC2, TUBA4A, TINF2, AAGAB, ZNF837, USP8, UCKL1, GPATCH3, MIR3175, EPS15,
CHMP7, PSMD9, STK4, NDC80, ZNF75A, ZC3H10, CAST, ALKBH2, ALAS1, TCF25, SLC25A32, PLEKHM3, UBA1, BTF3, YJU2, TRPT1, DIMT1, CEP192, LDLR, RAD23A, AASDH, ZNF770, FLT3LG, RPL38, CLN3,
SLC39A10, LRRC20, HILPDA, SEC11A, PALB2, FUS, YOD1, CD101, METTL3, PISD, AP1M1, KRR1, UBE4A, CALM2, METTL4, RPL3, CLCN7, EMG1, MMS22L, MED22, ALKBH3, CAMTA2, XRCC2, ABHD5, LARS1,
RPS9, DNAJC9, ENY2, KAZALD1, WDR75, PTCD2, EFCAB7, PRPF6, SCNM1, SF3B5, POLR2L, SPG7, SRSF10, WDFY1, MMACHC, AGFG1, MTHFSD, NUDT1, FKBP1A, MIR2110, U2AF1L4, NARS1, SEC13, EMC8, ZNF292,
ATP5PO, TM9SF1, C2CD4A, TMED2, EIF2A, DNAJC24, NKIRAS2, JTB, TCTN3, PI4KA, PARL, MCU, MYD88, PPP2CB, DCTN5, CSF1, CCT4, TMEM79, SLC29A1, DNAJC30, ME1, SEMA7A, SEC11C, GALK2, PIP5K1A,
IFT80, ZNF225, PRPF8, ATP6V0C, GRPEL2, PJA2, ORMDL3, FDX1, CTNNB1, KLHL20, GOT1, FAM215A, PRR13, ACBD5, NIF3L1, NDUFB1, ENO1-AS1, PCF11, RARS1, TPP1, PSMC3, ZNF593, DXO, ZNF484, POLR1A,
RPL34, RPS15, EID2, EEF2, SPG21, PIP4K2A, RRP15, WDR82, NSMCE2, PSMB10, FASTKD4, GNPTG, YTHDF2, DPH5, COX5A, RPS24, IL12A, CRYBB2P1, TOMM6, RPL32, VAC14, LIG4, CHD2, CENPO, VMP1,
MRPL38, WTAP, CISD1, GAR1, HMGCS1, RRP8, MRPL39, LUC7L, DNAJC11, FASTK, CYB561A3, GRHPR, BIN3, RNF4, IL10RB, PIH1D2, INTS9, RPL35A, TRAF6, FPGT-TNNI3K, ALCAM, RMND1, TCTA, MITD1, NOA1,
RBM25, CHCHD2, THOC2, MED1, MTCH2, POLD3, ATF2, TTF1, FDX2, MIX23, ARHGAP31, BBS10, METTL2B, DCAF16, MRPL30, ECI1, WDR55, TM2D2, IARS1, IGFLR1, WDTC1, ARV1, ZNF816-ZNF321P, ADH5, CDK1,
OAZ1, COPS7B, TYW1, CCDC51, TMEM33, BANF1, PTPN6, STX18, SASS6, ZNF132, SART3, LANCL1, RPF2, UBE2J1, NUP153, SNRPA1, UBE2L6, LMAN2, KPNA3, TSEN2, TSC1, TWF1, CENPE, SLC4A2, FAM168B,
RNF207, INTS5, PEX26, LRRC59, LTO1, DNAJC2, ALG14, MIR4710, ADAT1, EDC4, TOMM5, SLC5A6, ARL13B, PIGN, PIGG, ZNF850, DNAJB9, ENDOG, RBM26-AS1, RBM22, ACSF3, MYL6B, ZNF670-ZNF695, SF3B3, SLC25A46,
MRPS16, EIF1, LRRIQ1, POLE3, POU2AF1, MCUR1, GGCX, RNMT, SPRY4, STRIP1, COG2, MAN2B1, SCO2, POP1, ABHD2, BCL2L11, CRK, MIS18A, TENT2, SURF6, KLC2, CDC26, TNFRSF14, TAF13, ZNF44,
EEF1G, DDX59, SF3B1, UTP11, PIGT, RNF121, SLC35A4, JMJD6, SEMA6A, MAK16, AGBL2, TDP2, POLQ, MTERF1, MYO6, SLC39A9, YTHDC1, VPS72, NVL, CASP2, MKNK2, ZNF256, PSMG3, YBEY, FAM120B,
RPL18A, DELE1, ATP1A1-AS1, PDCD11, SLC16A6, DR1, ZNF222, SIX5, RPL12, THAP11, RPS6, TRMT10C, CHD9, RPA2, LIN37, ZSWIM3, SKA3, UTP15, GADD45GIP1, RPS7, TMEM167B, ATP13A1, DHX40, ZNF816, CFL2,
TBC1D31, ARHGAP24, DCDC1, GCDH, MRTO4, MBOAT1, PTPDC1, PNPT1, EIF2B3, SENP2, PSME2, INVS, NTHL1, ITGB3BP, DHX8, COMMD2, CYTH4, AAAS, FIBP, BET1, TOMM22, KBTBD7, TRAPPC12, BUD13, POLK,
SAP30, CHCHD5, IFIT5, SEC23IP, FKBP1A-SDCBP2, FBXL9P, PAIP2, IBA57, PRPF19, SOCS5, MBD2, ZNF573, TMCO1, STX16-NPEPL1, RTN4, DNAJC16, FXR1, S100A13, HSD17B12, PIGF, DCP2, CFAP36, GUK1, CHCHD7, TNFAIP1,
ZNF670, IPO9, DNAJC14, HNRNPAB, SRGN, FKBP15, ZNF230, SDHD, SGO2, UFM1, NOC4L, KLHDC2, AREL1, PMVK, NUDT16, NCDN, JPT1, MOB3B, GSTP1, TBC1D7, IFT38, MTRF1, TXLNB, COG8, USE1,
UBL5, PYCR2, ZNF391, SNHG3, NCAPG, MAD2L1BP, ABT1, JPX, ADO, TIA1, ZNF568, UBE2K, MIR4437, ESPL1, NUFIP1, ABCB6, U2SURP, TMEM41B, DHX15, SLC30A5, NOL7, RPL17, SNRPA, SMARCD2, FAN1,
ZC3H11A, ATPSCKMT, MMAB, RPS23, PSMA2, STX6, STAM, ZDHHC16, ZSCAN21, DLAT, NXT1, CCL5, RBM14, LEO1, ZNF23, C1QBP, NAA25, ACSL3, HNRNPK, PAAF1, CDCA8, COX4I1, BAG4, RNU4ATAC, ERO1B,
CEBPZ, DSTYK, SLC60A2, THAP5, CDK16, EMC4, ZNF211, DPH3, LRIF1, F13A1, XRCC4, MED27, NOL8, CCT3, CDC5L, ATP6V1C1, REPIN1, MED18, LYRM7, WDR27, SP2, GMPPA, PFDN4, BTD, TAF4B,
GLOD4, CCDC97, PSPH, RNU11, LINC00471, ARHGAP30, MLKL, CLP1, CRYZL1, BCCIP, MIPEP, AURKAIP1, KIF18A, H2AC14, EIF4A2, ZNF175, LY9, CYB561D2, UBR1, KLHL28, AATF, MLF2, HNRNPF, MRPS14, RNF167,
PSMA3-AS1, MIR4453, HSPA9, MRPS35, ATN1, MIR3615, FAF1, ATXN7L2, TCEA1, POMP, SPATA24, PRMT3, PSMA6, SCARNA2, KDM4D, FASTKD5, ATP2C1, TP53TG1, LSP1, ICAM3, STX18-AS1, RAB8A, SRRM2, ZNF490, NOP2,
SLC25A53, GAK, POLR1E, RPTOR, AP2B1, RPRD1B, ELOB, IRAG2, MRPL21, FH, PTBP1, ANTKMT, ANAPC16, TNKS, EEFSEC, CATSPERG, GRIPAP1, RBM17, TTC23L, CCR1, MCM3, UBALD1, ATP5MG, CCDC122, TTK,
ADSS2, VAMP1, EID2B, NR1H2, KSR1, OSGEP, FDXR, CIAO3, RFK, HYOU1, CD274, NOP58, LTN1, SEC61B, B9D2, FASTKD2, TRAPPC4, MCM2, CSNK1G1, POLR2I, FCF1, RPL23, GATB, CNOT4, GNL3,
KIAA0825, GTF3C5, NDUFB5, FBXO46, PDIA4, SF1, LATS1, CCL3, RPS20, SDC4, NDUFS1, FBL, MARCHF7, ELAC2, TIPIN, INO80B, TTPAL, MARCHF5, HVCN1, ALDH6A1, IFNGR2, NCSTN, ZFPL1, SNHG6, GGCT,
SHKBP1, SIRT4, ITGAL, CRIPT, SLC25A16, JUNB, YAE1, CDK7, CYTH2, ZNHIT6, PRDM1, NECAP1, UBA6, FGF14-IT1, RPAP2, KIAA0319, CARS1, ZFHX2, ABCB8, MCRS1, RPL29, CBX8, STK16, UGDH, BORCS8-MEF2B,
LENG1, PRKCSH, BOLA1, FKBP3, RPP14, MED10, MBTPS2, NR4A3, EXOSC6, ZNF451, SLC25A44, H2BC8, MRM2, TOX4, TMEM179B, MRPS18A, PSMD5, RAB11FIP3, NUDT5, TXN2, FCRLA, ZNF18, IFT46, TRIM56, SLC52A2,
NQO1, MED4, CWF19L2, CDCA7L, KPNB1, DAZAP2, PHLDA1, INO80B-WBP1, CRLS1, SELENOW, NSL1, BTBD10, UBAP1, GINS4, DCAF10, BTG1, GLT8D1, DYNC2I2, ABCA17P, POLB, VPS13B, TMEM18, TDP1, NAGA, HDAC1,
CLEC7A, AMZ2, CD22, ZNF594, FAHD1, COPS7A, FUBP1, KANSL3, NDUFAB1, SLC9B1, WDR5B, DHDDS, IGHMBP2, LIN7C, ANAPC1, TRAPPC2L, CLTA, SSR3, CCDC85B, GBA1, ZNHIT2, FBXO31, GPKOW, FNDC3B, POLR1C,
FGD6, NAT10, ZNF461, MDH1B, TSPAN19, LDHA, IER2, ING1, THAP9, ISG15, SLC35F5

Experiment (factor, cell type, genome): RELA GM19099 HG19
